Organism: Rattus norvegicus
Source: Gene Ontology annotations
Aspect: biological process
Evidence codes: IBA biological aspect of ancestor

Genes annotated directly (1):
- Fah (fumarylacetoacetate hydrolase): involved in, IBA

GO term: homogentisate catabolic process
The chemical reactions and pathways resulting in the breakdown of homogentisate.
Identifier: GO:1902000
Synonyms: homogentisate breakdown; homogentisate catabolism; homogentisate degradation
Parent terms: is a phenol-containing compound catabolic process; is a benzene-containing compound metabolic process; is a monocarboxylic acid catabolic process
